# PD227893

Organism: Homo sapiens
Source: Probes & Drugs

Targets (5):
- FBXO3 (F-box protein 3): biochemical pActivity 4.55
- TGR: biochemical pActivity 4.4
- RXFP1 (relaxin family peptide receptor 1): biochemical pActivity 4.5
- MAPT (microtubule associated protein tau): biochemical pActivity 5.45
- GAA (alpha glucosidase): biochemical pActivity 4.65
